Organism: Homo sapiens
Source: ChEA3 tissue library, ovary
Content: genes co-expressed with the factor in samples of this tissue

Co-expressed genes (300):
HOXB5, HOXB8, HOXB9, CXADRP3, HOXB3, HOXB2, HMGB3P18, RP11-746P2.3, LBX1, PGPEP1L, HOXB7, HGF, SGCZ, AC006026.9, MAB21L2, RP11-669B18.1, RP11-323I15.3, CBX8, CCDC137, AC009120.3, RPS26P4, ARMC9, RP11-578F21.9, DDX43P3, RP11-392E22.5,
MSRB3, CTD-2126E3.5, FZD8, MIEN1, CGB7, LHX8, C19orf18, GLI1, BRINP3, SHISAL2B, CYSLTR2, VMO1, ANKRD34A, RBM17P1, RTN2, ANO3, LMNB2, FBF1, RIPPLY2, C2CD4C, MAB21L1, FBP2, PLPPR3, HOXC6, NUTF2P6,
FOXN4, RIOX1, CDC42EP5, STARD3, MEIOB, RP11-776K3.1, RP11-810K23.10, TEX15, ACACA, NPPA, GOLM1, RP11-438N5.2, ZAR1, TERF1P2, RHBDL3, SYPL2, RBM17P4, NES, CXXC4, RP11-213G2.5, CDC25B, VIM, CENPO, CYCSP34, MMRN1,
CTD-2160D9.1, RPL23AP60, PEBP1P1, SLC10A4, RP11-235D19.4, RP11-589M4.4, METAP1D, CHST2, ERBB2, PLA2G3, NR2F1, PRSS3P4, PBX3, NTF4, CCAR2, PSMD3, UBTFL10, EWSR1, RP11-250H24.2, TBX2, MFAP3L, CNRIP1, SNX18P5, NR2C1, COX5BP2,
RTN4, DTL, ARMCX2, FOXO1B, SOCS2, DDX42, PPP1R9B, MAST2, NAA40, TMEM171, CD70, GNE, UCK2, AC119403.1, BLMH, FERMT2, EIF3LP2, NPLOC4, KPNB1, NF1P8, SIX1, GOLGA8A, TRBV26OR9-2, CALHM4, DGCR8,
LLNLF-173C4.2, ATP8B2, BNIP3P15, ADNP2, MTND4P24, YARS2, AATF, TAF15, CCND2, GOLGA8M, CPT1B, DLX2, CPSF4L, CIMAP1D, PWP2, HTR2B, AP3S1, AL590762.7, CAPRIN2, DKKL1, SCML2, ABHD3, CTB-50L17.10, SPTBN1, TYRP1,
YARS1, CEP78, RP13-104F24.3, ADCY6, CFH, BNIP3P4, LYG1, RABL6, LMNB1, DNM1L, RP11-485O14.1, CTC-260E6.2, RP11-690D19.4, AC092013.1, PSMC3IP, OR13Z3P, ZNF692, DDX11, PCOLCE, RBPMS2, IQGAP3, HAPLN4, EVA1B, GJA1, HOXC10,
OR4K7P, FREM2, CENPT, ADAM11, NASP, XXBAC-BPG170G13.31, RSAD1, EME1, RP5-935K16.2, MTHFD1L, DDR2, SAPCD2, KLHL17, PWWP2AP1, GJA3, RP11-21I4.3, RP11-109N23.6, RP11-12A20.12, ZNF602P, THOP1, HNRNPA1, MAPK12, ANXA2R, RP11-467L13.4, ARF4P4,
SIGMAR1, SRRT, RP11-57A19.4, AC132008.1, C16orf86, PLPP7, RSU1, TAF6L, ISL2, AC104451.2, RP11-578F21.10, SATB1, RP11-17M15.2, RBPMS, RBFOX2, HNRNPH3, AFG3L1P, PRKD3, GFY, ARHGAP11B, SLC39A3, RPL23AP67, TCHP, FEN1, APLP2,
PSMD1, CAVIN3, MRPL40P1, ICMT, MCM3, RP11-328P23.2, AC073464.7, SSRP1, KIF18B, PPM1G, SAE1, LINC00265-3P, RP11-298I3.5, GNG8, BNIP3P3, TUBB7P, XRCC3, SNX19P1, MRPS27, KAZALD1, CDC25A, PNMA1, RP11-1072C15.7, NCLN, RP11-337C18.4,
STMN1P1, SHISA8, CPT1C, RP11-7F17.1, EIF3A, SLC20A1, HNRNPM, AC138028.1, XRCC6, RP11-666A1.4, SNX17, TENM3, LIX1L, HGS, RP11-502M1.1, BUB1B, MYO18A, H2AX, AP000648.6, ALX3, RPSAP63, CTD-3199J23.6, MEF2B, CIT, RUSC2,
DAZAP1, CTD-2583A14.1, PTH2, RP11-846F4.11, RPS4XP3, AL662852.1, AL929561.1, BX248413.1, CR388407.1, CR547123.1, CR933783.1, EPOP, RP11-494O16.3, SPRY2, HNRNPD, S100A4, OR4K12P, RNF103-CHMP3, ANKHD1-EIF4EBP3, RPL23AP1, FANCA, ACLY, LIG1, VCP, LONP1

Transcription factor: HOXB6 (homeobox B6)
